Organism: Xenopus laevis
Source: Gene Ontology annotations
Aspect: molecular function
Evidence codes: ISS sequence or structural similarity

Genes annotated directly (1):
- pwwp2a.S (PWWP domain containing 2A S homeolog): enables, ISS

GO term: histone H3K36me3 reader activity
A histone reader that recognizes a histone H3 trimethylated at lysine 36.
Identifier: GO:0140003
Parent terms: is a histone H3 reader activity
